Organism: Homo sapiens
Source: Harmonizome dataset HMDB Metabolites of Enzymes
Set type: metabolite
Association: protein-metabolite associations by manual literature curation
Measurement: association by literature curation

Genes (39):
B3GALT5, B3GNT5, CD1A, CD1B, CD1C, CD1D, CD1E, CPTP, GBA2, GBGT1, GLTP, GLTPD2, GM2A, GPAA1, LBP, NPC2, PIGA, PIGB, PIGC, PIGF, PIGG, PIGH, PIGK, PIGL, PIGM,
PIGN, PIGO, PIGP, PIGQ, PIGS, PIGT, PIGU, PIGV, PIGW, PIGX, PIGY, PIGZ, PLEKHA8, PLEKHA8P1

Gene list: Ganglioside GT1b (d18:0/24:1(15Z))
Link: http://www.hmdb.ca/metabolites/HMDB11973
